# decreased protein localization to Golgi apparatus, with protein mislocalized to vacuole

Organism: Schizosaccharomyces pombe
Source: PomBase single-locus phenotype annotations

A cell phenotype observed in the vegetative growth phase of the life cycle in which the localization of a protein to the Golgi apparatus is decreased, and the protein is present in the vacuole instead.

Genes whose perturbation gives this phenotype (3):
- gpp74 (VPS74p family protein): gpp74delta (deletion, Epitope-tagged protein immunolocalization experiment data) PMID:32918581
- mnn9 (mannan polymerase complex subunit Mnn9): mnn9-R8A (amino_acid_mutation, Not assayed or wild type, Epitope-tagged protein immunolocalization experiment data) PMID:32918581; mnn9-V3A (amino_acid_mutation, Not assayed or wild type, Epitope-tagged protein immunolocalization experiment data) PMID:32918581
- och1 (Golgi alpha-1,6-mannosyltransferase Och1): och1-L2A (amino_acid_mutation, Not assayed or wild type, Epitope-tagged protein immunolocalization experiment data) PMID:32918581; och1-R5A (amino_acid_mutation, Not assayed or wild type, Epitope-tagged protein immunolocalization experiment data) PMID:32918581; och1-R7A (amino_acid_mutation, Not assayed or wild type, Epitope-tagged protein immunolocalization experiment data) PMID:32918581

Identifier: FYPO:0007488
Synonyms: decreased protein localisation to Golgi apparatus, with protein mislocalised to vacuole; decreased protein localization to Golgi apparatus, with protein mislocalized to vacuole during vegetative growth; reduced protein localization to Golgi apparatus, with protein mislocalized to vacuole
Parent terms: is a decreased protein localization to Golgi apparatus
